GO term: L-cysteine transmembrane transport
Species: Homo sapiens
Database: Gene Ontology annotations
Description: The directed movement of L-cysteine across a membrane.
Identifier: GO:1903712
Parent terms: is a L-cysteine transport; is a L-alpha-amino acid transmembrane transport
Aspect: biological process
Evidence codes: IBA biological aspect of ancestor; IDA direct assay; IEA electronic annotation

Genes annotated directly (3):
- SLC1A2 (solute carrier family 1 member 2): involved in, IEA
- MFSD12 (major facilitator superfamily domain containing 12): involved in, IDA PMID:33208952; IBA
- SLC1A1 (solute carrier family 1 member 1): involved in, IEA
